Organism: Homo sapiens
Source: miEAA, NPInter mature

microRNAs (1):
- hsa-miR-106a-3p

microRNA set: RP3-412A9.10
